PMC5364060-NIHMS808256-supplement-supp table1.xlsx-LG1 Pathways Down - Genes-Reactive Oxygen Species
Homo sapiens, Enrichr library Rummagene signatures

Study: PMC5364060
Set type: gene sets mined from supplementary tables of open-access papers
Resource: https://rummagene.com/

Labelled down (11):
PFKP MSRA PRDX2 PDLIM1 FTL HMOX2 GLRX2 G6PD GPX4 GSR ABCC1
